Tozasertib
Homo sapiens, DSigDB

Evidence: PubChem bioassay activity

Targets (14):
- ABL1 (ABL proto-oncogene 1, non-receptor tyrosine kinase): 6.3 uM; None 9.1 uM; None 9.4 uM
- ABL2 (ABL proto-oncogene 2, non-receptor tyrosine kinase): 4.0 uM
- AURKA (aurora kinase A): 4.1 uM
- AURKB (aurora kinase B): 7.4 uM
- EPAS1 (endothelial PAS domain protein 1)
- FLT3 (fms related receptor tyrosine kinase 3): 4.3 uM; None 6.5 uM
- GMNN (geminin DNA replication inhibitor): Potency 0.2593 uM
- KCNH2 (potassium voltage-gated channel subfamily H member 2)
- KCNQ1 (potassium voltage-gated channel subfamily Q member 1)
- MAP4K2 (mitogen-activated protein kinase kinase kinase kinase 2)
- MDM2 (MDM2 proto-oncogene)
- MDM4 (MDM4 regulator of p53)
- MRGPRX1 (MAS related GPR family member X1)
- YES1 (YES proto-oncogene 1, Src family tyrosine kinase): Potency 0.0972 uM; Potency 0.4873 uM
